Organism: Homo sapiens
Source: Enrichr library ENCODE Histone Modifications 2015
Set type: genes marked by a histone modification in a cell type, from ChIP-seq
Resource: http://genome.ucsc.edu/ENCODE/downloads.html

Genes (2217):
ABCA17P, ABCC13, ABCC8, ABCG4, ABHD12B, ABO, ACADL, ACAN, ACE, ACHE, ACOT11, ACOT12, ACOXL, ACP5, ACP7, ACSL6, ACTA1, ACTC1, ACTL6B, ACTN3, ADAM33, ADAM5, ADAMTS16, ADAMTS17, ADAMTS18,
ADAMTS2, ADAMTS20, ADAMTS4, ADAMTSL3, ADAP1, ADAP2, ADARB2, ADCY2, ADCY4, ADCY5, ADCY8, ADCYAP1, ADGRB1, ADGRB3, ADGRD1, ADGRD2, ADGRG2, ADGRL1, ADIRF, ADM2, ADORA2A-AS1, ADRA2A, ADRA2B, ADRA2C, ADRB1,
ADRB3, AFF2, AGAP2, AGAP2-AS1, AGBL4, AGTR1, AHCY, AHSG, AIFM3, AIRE, AJAP1, AJM1, AKR7A3, AKR7L, ALDH1A2, ALDH5A1, ALK, ALKAL1, ALOX12, ALOX15, ALOX15B, ALOX15P1, ALOX5, ALPL, ALX1,
ALX3, ALX4, AMDHD1, AMER2, AMER3, AMH, AMN, AMPH, AMZ1, ANGPT4, ANK1, ANKDD1A, ANKRD18DP, ANKRD19P, ANKRD20A8P, ANKRD26P3, ANKRD29, ANKRD30BL, ANKRD34B, ANKRD34C, ANKRD36BP2, ANKRD55, ANKRD6, ANKRD63, ANKS1B,
ANO1, ANO2, ANO3, ANO4, ANOS1, ANPEP, AOX1, AP1M2, APC2, APCDD1L, APLP1, APOB, APOE, AQP4, AQP4-AS1, AQP5, AQP6, AQP8, ARHGAP20, ARHGAP36, ARHGAP45, ARHGDIG, ARHGEF15, ARHGEF4, ARHGEF7,
ARID3C, ARK2C, ARX, ASB16, ASCL1, ASCL2, ASCL4, ASGR1, ASIC2, ASIC3, ASIC4, ASPG, ASTN1, ATAD3C, ATCAY, ATP12A, ATP1A2, ATP1A3, ATP1B2, ATP2A3, ATP2C2, ATP6V1B1, ATP6V1C2, ATP8A2, ATXN8OS,
AVP, B3GAT1, B3GAT2, B3GNT3, B3GNT4, B3GNT7, B3GNT9, B4GALNT1, B4GALNT2, BAALC, BAALC-AS2, BARHL1, BARHL2, BARX2, BATF3, BCAN, BCL2L10, BCL6B, BDNF, BEAN1, BEGAIN, BEND4, BEST2, BEX1, BHLHA9,
BHLHE22, BHLHE23, BHMT, BICDL2, BIK, BMP6, BMP7, BMP8A, BMP8B, BMPER, BOLL, BRINP1, BRINP2, BSPRY, BSX, BTBD17, BTN1A1, C10orf53, C10orf71, C11orf87, C12orf42, C12orf56, C14orf132, C14orf39, C16orf82,
C16orf89, C17orf107, C1orf87, C1orf94, C1QB, C1QL1, C1QL2, C1QL3, C1QL4, C1QTNF1, C1QTNF12, C1QTNF2, C1QTNF4, C1QTNF5, C22orf31, C2CD4B, C2CD4C, C2orf72, C3orf70, C3orf80, C5AR1, C5orf52, C8orf34, CA10, CA14,
CA4, CA7, CA8, CABP1, CABP4, CABP7, CACNA1A, CACNA1B, CACNA1D, CACNA1E, CACNA1G, CACNA2D3, CACNB2, CACNB4, CACNG4, CACNG6, CACNG8, CADM3, CADPS, CALB1, CALB2, CALCA, CALCB, CALCR, CALY,
CAMK2A, CAMKV, CAMSAP3, CARMIL2, CARNS1, CARTPT, CASR, CATSPERZ, CBLN1, CBLN2, CBLN4, CCDC110, CCDC136, CCDC140, CCDC166, CCDC170, CCDC175, CCDC177, CCDC180, CCDC183, CCDC184, CCDC185, CCDC3, CCDC39, CCDC63,
CCDC85A, CCKBR, CCNA1, CCND2, CCNI2, CCNP, CD164L2, CD177, CD1D, CD300A, CD34, CD38, CD72, CD8B, CDC27, CDH1, CDH11, CDH12, CDH15, CDH18, CDH7, CDH8, CDHR5, CDK5R2, CDKN2A-AS1,
CDO1, CDX1, CDX2, CDX4, CECR7, CELF3, CELF5, CELF6, CELSR3, CEMIP, CEND1, CERKL, CERS3, CERS4, CES1P1, CFAP100, CFAP144, CFAP276, CFAP74, CFAP77, CFAP91, CFAP92, CGREF1, CH25H, CHAD,
CHAT, CHD5, CHDH, CHGA, CHGB, CHL1, CHN2, CHP2, CHRDL2, CHRM2, CHRNA3, CHRNA4, CHRNA7, CHRNG, CHST1, CHST13, CHST6, CIDEA, CILP2, CIMAP1D, CIMAP3, CIMIP1, CIROZ, CITED1, CKB,
CKM, CLCNKA, CLDN11, CLDN23, CLDN3, CLDN7, CLDN9, CLEC11A, CLEC14A, CLEC2L, CLEC4G, CLEC4GP1, CLIC6, CLK3, CLUHP3, CLVS2, CLXN, CMKLR1, CMTM2, CNFN, CNGA3, CNIH3, CNMD, CNN1, CNNM1,
CNPY1, CNR1, CNTFR, CNTN1, CNTN4, CNTNAP5, COBL, COL12A1, COL14A1, COL15A1, COL1A1, COL21A1, COL23A1, COL26A1, COL2A1, COL5A3, COL6A3, COL6A5, COL9A2, COLCA1, COLQ, COMP, CORIN, COX4I2, COX6B2,
COXFA4L2, CPAMD8, CPEB1, CPLX2, CPLX3, CPNE4, CPNE5, CPNE7, CPNE9, CPT1A, CPVL, CPXM1, CPXM2, CPZ, CR1, CR1L, CR2, CRACDL, CRACR2B, CRCT1, CREG2, CRH, CRHBP, CRIP1, CRIP3,
CRISP2, CRLF1, CRMA, CRMP1, CRTAC1, CRYBA2, CRYBG1, CRYGN, CSMD2, CSMD3, CSPG5, CTSH, CTXN2, CUX2, CWH43, CXCL12, CXCL13, CXCL14, CXCL16, CXCR4, CYB5R2, CYP1A1, CYP1B1, CYP24A1, CYP26A1,
CYP26B1, CYP26C1, CYP27B1, CYP2E1, CYP4F11, CYP4F22, CYP4X1, DAB1, DACH1, DACT2, DACT3, DBX1, DBX2, DCHS1, DCHS2, DCLK1, DDX25, DEFB1, DEGS2, DGAT2, DGKG, DGKK, DGKZ, DHH, DIO3,
DIPK1C, DISP3, DKK2, DLEC1, DLEU7, DLG3, DLGAP1, DLK1, DLK2, DLL1, DLL3, DLL4, DLX1, DLX3, DLX4, DLX5, DLX6, DMRT1, DMRT2, DMRT3, DMRTA2, DNAH11, DNAH8, DNAI2, DNAJC22,
DNASE1L2, DNER, DOC2A, DOC2GP, DPF1, DPP6, DPY19L2P4, DPYS, DPYSL4, DPYSL5, DRAXIN, DRC5, DRD1, DRD2, DRD4, DSC3, DSCAM, DTX1, DUOX1, DUOX2, DUOXA1, DUOXA2, DUSP15, DUSP26, DUSP9,
DYDC1, DYDC2, DYNLT5, E2F2, EBF2, EBF3, ECEL1P2, ECRG4, EEF1A2, EEF1DP3, EFCAB12, EFCC1, EFNB3, EGFL6, EGFLAM, EGLN3, EGR2, EGR4, EIF4E1B, EIF4E3, ELANE, ELAPOR1, ELAVL3, ELAVL4, ELMO1,
ELMOD1, ELN, ELOVL2, ELOVL4, EMB, EMID1, EMILIN2, EMILIN3, EML2, EML6, EMX1, EN1, EN2, ENTPD2, ENTPD3, ENTREP1, EOMES, EPAS1, EPHA10, EPHA6, EPHA8, EPHB3, EPHB6, EPHX3, EPN3,
EPO, EPOP, EPOR, ERBB4, ERG, ERICH3, ERN2, ESAM, ESM1, ESPN, ESRP1, ESRRG, ESX1, ESYT3, ETNPPL, ETV7, EVX1, EVX2, EXOC3L2, EYA2, EYA4, F2RL3, FADS6, FAIM2, FAM120A2P,
FAM133A, FAM135B, FAM153CP, FAM162B, FAM163A, FAM163B, FAM169A, FAM181B, FAM184B, FAM20A, FAM3B, FAM43B, FAM47E-STBD1, FAM78A, FAM78B, FAM81A, FAT4, FBLL1, FBLN1, FBLN7, FBP1, FBXL16, FBXL21P, FBXO39, FERD3L,
FEV, FEZF1, FEZF2, FFAR1, FFAR4, FGF10, FGF14, FGF19, FGF22, FGF23, FGF3, FGF4, FGF6, FGR, FIBIN, FIGLA, FLI1, FLJ16779, FLJ22184, FLJ32063, FLJ43390, FLJ44511, FLJ45983, FLRT2, FLT1,
FLT3, FLT4, FNDC1, FNDC5, FNDC8, FOXA2, FOXA3, FOXB1, FOXB2, FOXD2-AS1, FOXD3, FOXD4, FOXE1, FOXE3, FOXF1, FOXG1, FOXI2, FOXJ1, FOXL2, FOXL2NB, FOXN4, FOXP2, FOXQ1, FREM2, FREM3,
FRMD3, FRMD4A, FRMD4B, FRMPD1, FRMPD4, FRRS1L, FRZB, FSCN2, FST, FSTL4, FXYD1, FXYD3, FXYD7, FZD10-AS1, GAB3, GAB4, GABRA1, GABRA2, GABRA4, GABRA5, GABRB1, GABRB2, GABRB3, GABRD, GABRG1,
GABRG3, GABRQ, GAD2, GADL1, GAL, GAL3ST2, GALNT13, GALNT16, GALNT17, GALNT3, GALNT9, GALNTL6, GALP, GALR1, GALR2, GALR3, GAPDHS, GAREM2, GAS7, GASK1A, GATA2, GATA3, GATA4, GATA5, GBX1,
GBX2, GCGR, GCM2, GCOM1, GDAP1L1, GDF10, GDF6, GDF7, GDNF, GDPD5, GFI1, GFI1B, GFPT2, GFRA2, GFRA3, GFRA4, GGT6, GGTA1P, GHSR, GIMAP8, GIPC2, GIPC3, GIPR, GJA3, GJA4,
GJB6, GJD2, GLB1L2, GLB1L3, GLDN, GLP1R, GLRA1, GLTPD2, GNA14, GNAL, GNAO1, GNAO1-AS1, GNG13, GNG4, GNG7, GNG8, GNMT, GOLGA7B, GP1BB, GPC3, GPC5, GPM6A, GPM6B, GPR101, GPR12,
GPR139, GPR149, GPR150, GPR158, GPR162, GPR25, GPR26, GPR27, GPR37, GPR4, GPR50, GPR6, GPR62, GPR63, GPR78, GPR83, GPR88, GPRIN2, GREM1, GRHL2, GRHL3, GRIA1, GRIA2, GRIA4, GRID2,
GRIK1, GRIK2, GRIN1, GRIN2A, GRIN2D, GRIN3A, GRIN3B, GRK3, GRM1, GRM2, GRM3, GRM5, GRM6, GRM7, GRM8, GRP, GSC, GSG1L, GSTM5, GSX1, GSX2, GUCY2D, H2AC2P, HAAO, HAMP,
HAND1, HAND2, HAND2-AS1, HAP1, HAPLN1, HAPLN2, HAPLN4, HAR1B, HAS1, HBM, HBQ1, HCK, HCN4, HCRTR1, HCRTR2, HDAC9, HECW1, HELT, HERC5, HES2, HES3, HES5, HES7, HEY2, HID1,
HIF3A, HLA-H, HLF, HLX, HMGCLL1, HMX2, HOTTIP, HOXB13, HOXC12, HOXC13, HOXD12, HPCA, HPCAL4, HPN, HPSE2, HRH2, HRK, HS3ST1, HS3ST2, HS6ST3, HSD11B1L, HSF4, HSPA12B, HTR1A, HTR1B,
HTR1E, HTR2C, HTR5A, HTR6, HTRA4, ICAM4, ICAM5, IGF2-AS, IGF2BP1, IGFBP1, IGFL3, IGSF21, IGSF9, IHH, IKZF1, IKZF3, IL12RB2, IL17C, IL17D, IL17RB, IL17REL, IL1RAPL2, IL20RA, IL27RA, ILDR2,
INA, INHBB, INKA1, INPP4B, INSM1, INSM2, INSRR, INSYN1, INSYN2A, INTS4P1, IQGAP2, IQSEC1, IQSEC2, IRAK3, IRF4, IRF8, IRS4, IRX2-DT, IRX3, IRX4, IRX6, ISL1, ISL2, ISLR2, ITGA11,
ITGA8, ITGAL, ITGB4, ITIH5, ITPKA, JAG2, JAKMIP1, JAKMIP2, JPH1, JPH3, KALRN, KANK3, KANK4, KAZN, KCNA1, KCNA3, KCNA4, KCNA5, KCNA6, KCNA7, KCNAB1, KCNB1, KCNC1, KCNC2, KCND2,
KCND3, KCNG1, KCNG3, KCNH2, KCNH3, KCNH4, KCNH7, KCNH8, KCNIP1, KCNIP2, KCNIP4, KCNJ10, KCNJ12, KCNJ3, KCNJ6, KCNJ8, KCNJ9, KCNK10, KCNK13, KCNK15, KCNK17, KCNK3, KCNK4, KCNK9, KCNN1,
KCNN2, KCNQ1DN, KCNQ5, KCNT1, KCNV1, KCTD8, KHDRBS2, KIAA0319, KIAA1210, KIAA1217, KIAA1755, KIF19, KIF5A, KIRREL2, KISS1R, KIT, KL, KLC3, KLF1, KLF15, KLHDC7B, KLHL1, KLHL33, KLHL35, KLHL40,
KLK10, KLK4, KLRG2, KNCN, KREMEN1, KREMEN2, KRT18P55, KRT7, KRT72, KRT81, KRT9, KRTAP10-3, KRTAP10-6, KRTAP17-1, KRTAP5-11, KSR2, KY, L1TD1, L3MBTL1, LAG3, LAMA1, LAMA2, LAMC3, LAMP5, LAYN,
LBX1, LBX1-AS1, LCN10, LDHAL6A, LDLRAD1, LDLRAD4, LEF1, LEFTY2, LEP, LGI1, LGI2, LGI3, LGR5, LGR6, LHCGR, LHFPL3, LHFPL4, LHX3, LHX8, LHX9, LIN28A, LIN28B, LINC00028, LINC00092, LINC00421,
LINC00466, LINC00473, LINC00485, LINC00574, LINC00596, LINC00955, LINC01551, LINC01558, LINC02249, LINC02875, LINGO3, LINGO4, LKAAEAR1, LMF1, LMO3, LMOD1, LMTK1, LMTK3, LMX1A, LOC100128264, LOC100128811, LOC100128977, LOC100129620, LOC100129662, LOC100130015,
LOC100130148, LOC100130155, LOC100130275, LOC100130581, LOC100131176, LOC100131320, LOC100132215, LOC100132891, LOC100190938, LOC100192426, LOC100286979, LOC100287216, LOC100288524, LOC100288748, LOC100506068, LOC100506409, LOC100506428, LOC100506779, LOC100507003, LOC100507043, LOC100507050, LOC100507064, LOC100507218, LOC100507421, LOC100507588,
LOC100652846, LOC145845, LOC146513, LOC149773, LOC154860, LOC157627, LOC200726, LOC253962, LOC254559, LOC255167, LOC255480, LOC283038, LOC283194, LOC283731, LOC283856, LOC284395, LOC284798, LOC284801, LOC284950, LOC285084, LOC285484, LOC285547, LOC285548, LOC286002, LOC286186,
LOC286189, LOC375196, LOC389023, LOC389332, LOC389458, LOC389493, LOC392232, LOC400550, LOC400620, LOC401074, LOC401463, LOC440461, LOC440925, LOC441177, LOC494141, LOC63930, LOC641518, LOC643201, LOC643669, LOC643923, LOC644189, LOC645206, LOC646278, LOC646862, LOC653486,
LOC728012, LOC728739, LOC729911, LOC729966, LOC91149, LONRF2, LOXHD1, LPAR3, LPL, LRAT, LRCH2, LRFN2, LRP2, LRRC10B, LRRC14B, LRRC25, LRRC26, LRRC30, LRRC38, LRRC3B, LRRC71, LRRC75A, LRRN1, LRRN2, LRRTM1,
LRTM2, LTF, LTK, LUZP2, LVRN, LY6H, LY75, LY75-CD302, LYPD3, LYPD5, LYPD6B, LYSMD2, LZTS3, MAB21L1, MAD2L2, MADCAM1, MAFA, MAGEL2, MAL, MAN1C1, MANEAL, MAP1A, MAP6, MAP7D2, MAPK15,
MAPK4, MAPK8IP1, MAPRE2, MAPT, MARCHF1, MARCHF11, MARK2P9, MARVELD3, MAST1, MAT1A, MATK, MATN2, MATN4, MC5R, MCF2L, MCF2L-AS1, MCF2L2, MCHR2, MCIDAS, MCOLN2, MCOLN3, MDFI, MDGA2, MEDAG, MEF2B,
MEG3, MEGF11, MEGF6, MEIOC, MEIS3, MEOX2, MFRP, MFSD2B, MFSD6L, MGARP, MGC16275, MIAT, MICOS13, MIMT1, MINAR1, MIR1-1HG, MIR124-1, MIR124-3, MIR1247, MIR1253, MIR1257, MIR1258, MIR129-2, MIR137, MIR149,
MIR184, MIR203A, MIR203B, MIR212, MIR219A2, MIR219B, MIR2682, MIR3131, MIR3150A, MIR3150B, MIR3185, MIR346, MIR34B, MIR34C, MIR3621, MIR3648-1, MIR3663, MIR3687, MIR375, MIR4277, MIR4311, MIR4321, MIR4488, MIR4520-1, MIR4520-2,
MIR572, MIR596, MIR663A, MIR663B, MIR9-1, MIR9-2HG, MIR9-3, MIR935, MIXL1, MKX, MLNR, MLXIPL, MMP21, MMP23B, MMP24, MMP25, MMP28, MOGAT1, MOGAT3, MOS, MPPED2, MRAP2, MROH6, MSC, MSLNL,
MSX1, MSX2, MSX2P1, MT1A, MT1G, MT1H, MT1JP, MT1M, MT3, MTMR7, MTNR1B, MUC12, MUC4, MUC6, MXRA5, MYBPC2, MYCN, MYF5, MYF6, MYH11, MYH14, MYO15B, MYO3A, MYO7A, MYOCD,
MYOD1, MYOG, MYOM2, MYRIP, MYZAP, NALF2, NAP1L2, NAP1L3, NAT16, NAV2, NBPF1, NCAM1, NCAM2, NCAN, NCCRP1, NCR3LG1, NDNF, NDRG2, NECAB1, NECAB2, NEFH, NEFL, NEFM, NELL1, NEUROD1,
NEUROG1, NEUROG2, NEUROG3, NFAM1, NFE2, NFIC, NGB, NGFR, NHLH2, NHLRC1, NID1, NID2, NINJ2, NIPAL4, NKAIN1, NKAIN2, NKAIN3, NKD2, NKX1-2, NKX2-1, NKX2-2, NKX2-3, NKX2-4, NKX2-5, NKX2-6,
NKX2-8, NKX3-2, NKX6-1, NKX6-3, NLGN4X, NLRP6, NMBR, NMNAT2, NMRK2, NMU, NMUR1, NODAL, NOL4, NOTCH3, NOTO, NOVA2, NOXO1, NPAS1, NPAS4, NPB, NPBWR1, NPFFR1, NPHS2, NPL, NPM2,
NPNT, NPPB, NPPC, NPR1, NPR3, NPTX1, NPTXR, NPW, NPY, NPY2R, NPY4R, NR0B1, NR2E1, NR6A1, NRCAM, NRG1, NRG2, NRIP2, NRIP3, NRN1, NRXN1, NSG1, NT5C1A, NTM, NTRK3,
NTSR1, NUP210P1, NWD2, NXPH2, NXPH3, NXPH4, OBSCN, OCA2, OGDHL, OLFM1, OLFM2, OLFM3, OLIG1, OLIG2, OLIG3, ONECUT1, OPALIN, OPCML, OPRD1, OPRM1, OSR1, OSR2, OTOF, OTOP1, OTOP2,
OTOP3, OTOS, OTP, OTULINL, OTX1, OTX2, OTX2-AS1, OVOL1, OXGR1, OXT, OXTR, P2RX2, P2RX5, P2RX5-TAX1BP3, P2RY1, PABPN1L, PACSIN1, PADI2, PAK3, PAK5, PAK6-AS1, PALM2AKAP2, PALM3, PAMR1, PANX2,
PAPLN, PAPOLB, PAQR5, PAX1, PAX3, PAX6, PAX6-AS1, PAX7, PAX9, PCDH10, PCDH19, PCDH8, PCDHAC1, PCDHAC2, PCDHB1, PCDHGA2, PCDHGA3, PCDHGA5, PCDHGB3, PCDHGC4, PCOLCE2, PCP4L1, PCSK1, PCSK1N, PCSK2,
PCSK9, PDE1B, PDE1C, PDE2A, PDE3A, PDE4A, PDGFRA, PDGFRL, PDIA2, PDX1, PDZRN3, PDZRN4, PEAK3, PEG3, PENK, PERM1, PERP, PEX5L, PFN3, PGAM2, PGLYRP1, PGM5, PGM5-AS1, PGR, PHACTR3,
PHF21B, PHF24, PHOSPHO1, PHOX2A, PHOX2B, PHYHIP, PHYHIPL, PIANP, PIEZO2, PIK3R5, PIP5K1B, PITX3, PKD2L1, PKHD1L1, PKP1, PLA2G1B, PLA2G3, PLA2G7, PLAC9, PLAGL1, PLCE1, PLCG2, PLCL1, PLCXD3, PLEKHD1,
PLEKHG6, PLIN5, PLLP, PLPP2, PLPPR1, PLPPR4, PLPPR5, PLVAP, PLXDC1, PLXNA4, PNCK, PNMA2, PNMT, PNOC, PNPLA5, PODN, PODXL, POM121L2, POMC, PON1, POU3F2, POU3F4, POU4F1, POU4F2, POU4F3,
POU6F2, PP12613, PP14571, PPFIA2, PPFIBP2, PPM1E, PPM1N, PPP1R16B, PPP1R1B, PPP1R2B, PPP1R3G, PPP2R2C, PPP4R4, PRAC1, PRAC2, PRDM12, PRDM13, PRDM14, PRDM16, PRDM16-DT, PRDM6, PRDM8, PREX1, PRIMA1, PRKCB,
PRKCG, PRKCH, PRKG1, PRLHR, PRMT8, PRND, PROK1, PROK2, PROKR1, PROM1, PRPH, PRR18, PRR21, PRR29, PRR35, PRRT1, PRRT4, PRRX1, PRRX2, PRSS12, PRSS33, PRSS57, PRUNE2, PSD, PSD2,
PSKH2, PTCHD1, PTCHD3, PTCHD4, PTF1A, PTGDR, PTGER1, PTGER3, PTGFR, PTGIS, PTH2, PTH2R, PTPN5, PTPRD, PTPRN, PTPRO, PTPRR, PTPRZ1, PVALB, PVALEF, PYCARD, PYDC1, QRFPR, R3HDML, RAB11FIP4,
RAB33A, RAB39A, RAB3C, RAB3IL1, RAB6C, RAB9B, RAD51L3-RFFL, RADIL, RALYL, RAMP2, RAMP3, RAP1GAP, RAPGEF4, RARRES2, RASD1, RASD2, RASGEF1A, RASGRF1, RASGRP2, RASIP1, RASL10A, RASL11B, RASL12, RASSF1, RASSF5,
RAX, RAX2, RBBP8NL, RBM20, RBM24, RBM41, RBP4, RBP5, RBP7, RBPJL, RCSD1, RDH13, REEP1, REEP6, RELN, REM1, REPS2, RERG, RET, RETN, RETREG1, RFX4, RFX6, RGCC, RGMA,
RGS11, RGS16, RGS6, RGS7BP, RGS8, RGS9, RHBDL1, RHBG, RHCG, RIC3, RIIAD1, RIMKLA, RIMS1, RIMS2, RIPOR2, RIPPLY2, RIPPLY3, RMST, RND1, RNF112, RNF126P1, RNF152, RNF157, RNF220, RNF39,
ROBO1, ROBO2, ROBO3, ROR2, RORA, RORB, RPH3A, RPP25, RPRM, RPRML, RPS6KA2, RRAGD, RSPH4A, RSPO1, RSPO2, RSPO4, RTBDN, RTL4, RTN1, RTN4RL1, RTN4RL2, RUBCNL, RUFY4, RUNDC3A, RUNDC3B,
RUNX1T1, RXFP3, RXRG, RYR1, RYR2, RYR3, S100B, S1PR5, SACK1F, SALL2, SALL4, SAMD11, SARM1, SATB2, SBK1, SCGB1C1, SCGB3A1, SCML2, SCN5A, SCN8A, SCNN1B, SCNN1G, SCRT1, SCRT2, SCT,
SCTR, SCUBE1, SCUBE2, SCUBE3, SDK2, SDR16C5, SEC31B, SELENOV, SEMA3G, SEMA4A, SEMA5B, SEMA6D, SEPTIN3, SERHL, SERHL2, SERTM1, SEZ6, SEZ6L, SEZ6L2, SFMBT1, SFMBT2, SFRP1, SFRP2, SFRP5, SFTA3,
SFTPC, SGK1, SGSM1, SH3GL2, SH3RF3, SHC3, SHCBP1L, SHD, SHE, SHH, SHISA3, SHISA7, SHISA8, SHISAL2A, SHISAL2B, SHOX2, SIAH3, SIDT1, SIGLEC16, SIM1, SIX3, SIX6, SKOR1, SLC11A1, SLC13A5,
SLC15A1, SLC15A3, SLC16A11, SLC16A8, SLC16A9, SLC17A7, SLC18A2, SLC18A3, SLC1A2, SLC22A17, SLC22A31, SLC24A3, SLC24A4, SLC25A42, SLC25A48, SLC26A10P, SLC26A4, SLC26A5, SLC26A8, SLC27A2, SLC27A6, SLC2A14, SLC2A4, SLC30A10, SLC30A2,
SLC30A3, SLC32A1, SLC34A2, SLC35D3, SLC35F3, SLC35F4, SLC38A3, SLC38A4, SLC38A8, SLC46A2, SLC47A1, SLC4A10, SLC51A, SLC52A1, SLC5A1, SLC5A5, SLC5A7, SLC5A8, SLC60A1, SLC6A11, SLC6A15, SLC6A2, SLC6A20, SLC6A3, SLC6A4,
SLC6A5, SLC6A7, SLC7A10, SLC7A14, SLC7A3, SLC7A4, SLC8A2, SLC8A3, SLC9A2, SLC9A3, SLC9A5, SLFN11, SLFN12L, SLIT1, SLIT2, SLITRK1, SLITRK2, SLITRK3, SLITRK5, SMIM24, SMIM43, SMOC1, SMOC2, SMTNL2, SNAI3,
SNAP91, SNTG1, SNX16, SNX22, SNX31, SNX32, SOBP, SORBS3, SORCS1, SORCS3, SOWAHA, SOWAHB, SOX1, SOX10, SOX14, SOX17, SOX18, SOX21, SOX3, SOX7, SP5, SP7, SP8, SP9, SPAG6,
SPATS1, SPECC1, SPEG, SPHKAP, SPIB, SPINK2, SPO11, SPOCK2, SPON1, SPSB4, SPTBN4, SPTSSB, SRD5A2, SRMS, SRRM4, SST, SSTR1, SSTR2, SSTR3, SSTR4, ST14, ST6GAL2, ST6GALNAC2, ST6GALNAC5, ST8SIA1,
ST8SIA2, ST8SIA3, ST8SIA5, ST8SIA6, STAC2, STK3, STK32A, STMN2, STMND1, STOX2, STUM, STX11, STXBP5L, SULT4A1, SUSD4, SUSD5, SV2C, SVEP1, SYBU, SYCN, SYCP1, SYCP2L, SYN2, SYN3, SYNDIG1,
SYNDIG1L, SYNE1, SYNE3, SYNPR, SYPL2, SYT10, SYT13, SYT15, SYT17, SYT2, SYT3, SYT4, SYT5, SYT6, SYT7, SYT9, TAC1, TAC3, TACR1, TACR3, TAFA4, TAFA5, TAL1, TBR1, TBX1,
TBX15, TBX20, TBX21, TBX4, TBXT, TCAP, TCEA3, TCEAL2, TCEAL3, TCEAL5, TCEAL6, TCF15, TCF24, TCP11, TDRD10, TDRD5, TEKT1, TEKT3, TEKT4, TEKTL1, TENT5A, TESC, TEX26, TEX36, TF,
TFAP2A, TFAP2C, TFAP2D, TFAP2E, TFCP2L1, TGM5, THBS2, THBS4, THPO, THRA, THY1, TIGD3, TINCR, TLCD3B, TLR2, TLX2, TLX3, TM6SF1, TMC3, TMC5, TMC6, TMC8, TMEFF2, TMEM108, TMEM121,
TMEM121B, TMEM130, TMEM132C, TMEM132E, TMEM132E-DT, TMEM145, TMEM150C, TMEM151A, TMEM151B, TMEM176A, TMEM176B, TMEM178A, TMEM179, TMEM190, TMEM200C, TMEM215, TMEM221, TMEM229A, TMEM235, TMEM255A, TMEM26, TMEM266, TMEM277P, TMEM278, TMEM45B,
TMEM59L, TMEM61, TMEM74B, TMEM8B, TMIE, TMOD1, TMOD2, TMPRSS2, TMTC1, TNFRSF11A, TNFRSF13C, TNFRSF1B, TNFRSF8, TNNI3, TOX3, TPPP3, TPSG1, TRABD2A, TRARG1, TRH, TRIM17, TRIM36, TRIM67, TRIM7, TRIM71,
TRIM72, TRPA1, TRPC3, TRPC5, TRPM3, TSHR, TSLP, TSPAN11, TSPAN15, TSPEAR, TSPOAP1, TTBK1, TTC22, TTC28, TTC29, TTC39A, TTC9B, TTLL10, TTLL6, TTLL9, TTYH1, TTYH2, TUBA4A, TUBA8, TUBB2B,
TUBB4A, TVP23A, TWIST1, TWIST2, TYMP, UBE2QL1, UCN, UCN3, UCP1, UGT3A2, ULBP1, UNC13A, UNC5C, UNC5D, UNC80, UPB1, UPK3A, USH1C, USH1G, VASH1, VAX1, VAX2, VENTX, VGLL2, VIPR2,
VMO1, VSIG10L, VSIG2, VSTM2A, VSTM2B, VSTM4, VSX1, VSX2, VWA2, VWA3A, VWA3B, VWA5B1, VWA5B2, VWC2, VWDE, VWF, WDR86, WFDC1, WFDC2, WFIKKN2, WIF1, WIPF3, WNK2, WNT1, WNT10A,
WNT10B, WNT11, WNT2, WNT3, WNT9B, WRAP73, WSCD2, WT1, WT1-AS, XYLT1, YBX2, YBX3P1, ZACN, ZAR1, ZBTB16, ZBTB7C, ZDBF2, ZDHHC11, ZDHHC19, ZDHHC22, ZDHHC23, ZDHHC24, ZFPM2, ZFR2, ZIC1,
ZIC3, ZIC4, ZIC5, ZIM2, ZMAT4, ZMYND15, ZNF232, ZNF295-AS1, ZNF385B, ZNF518B, ZNF804B, ZNF890P, ZPBP2, ZRANB2-AS1, ZSCAN10, ZSCAN18, ZSWIM5

Gene set: H3K27me3 kidney epithelial cell hg19
